# TRIM22 (tripartite motif containing 22)

Organism: Homo sapiens
Source: RegNetwork

Targets (5):
CIC, NFKB1, RELA, RERE, USP7
